Autosomal recessive KLF1-related severe anemia
Homo sapiens, Orphanet rare diseases and associated genes

Identifier: ORPHA:727394
Parent terms: is a Rare constitutional hemolytic anemia; is a Congenital dyserythropoietic anemia

Associated genes (1):
- KLF1 (KLF transcription factor 1): disease-causing germline mutation(s), PMID:24443441
